GO Biological Process 2026
Organism: Homo sapiens
Source: Enrichr
Each entry lists genes annotated to a Gene Ontology biological process.

## Lung Morphogenesis (GO:0060425)
Genes: BMP4, NKX2-1, SOX11, TCF21, WNT7B

## Lung Vasculature Development (GO:0060426)
Genes: BMP2, BMP4, BMPR2, ERRFI1, FOXF1, STRA6, TCF21, WFDC2

## Lymph Node Development (GO:0048535)
Genes: FADD, PDPN, RIPK3, RORC, TGFB1, TNFRSF11A

## Lymphatic Endothelial Cell Differentiation (GO:0060836)
Genes: ACVR2B, ACVRL1, BMPR2, NR2F2, PDPN, PROX1, SOX18, TIE1

## Lymphocyte Migration Into Lymphoid Organs (GO:0097021)
Genes: CCR7, CRTAM, FUT4, FUT7, GPR25, NEDD9, RET, WNK1

## Negative Regulation of miRNA Processing (GO:1903799)
Genes: BCDIN3D, IL6, LIN28A, LIN28B, STAT3, ZC3H10

## Lysosomal Lumen pH Elevation (GO:0035752)
Genes: CLN3, OCA2, SLC45A2, SLC7A11, TMEM175

## MHC Class I Protein Complex Assembly (GO:0002397)
Genes: B2M, CALR, HLA-A, PDIA3, TAPBP, TAPBPL

## MRNA 3'-End Processing by Stem-Loop Binding and Cleavage (GO:0006398)
Genes: CPSF2, CPSF3, FIP1L1, LSM10, LSM11, SLBP, ZNF473

## Amino Acid Biosynthetic Process (GO:0008652)
Genes: ALDH1A1, CARNS1, GAD1, GAD2, PAH, SLC38A1, UPB1

## MRNA 5'-Splice Site Recognition (GO:0000395)
Genes: PRPF39, PSIP1, SFSWAP, SNRPC, SRSF1, SRSF12

## Glucosylceramide Metabolic Process (GO:0006678)
Genes: B3GALT1, B3GALT2, B4GALT3, FA2H, GBA1, GBA2, GBA3, UGCG

## Macromolecule Depalmitoylation (GO:0098734)
Genes: ABHD10, ABHD17A, ABHD17B, ABHD17C, LYPLA1, PPT1

## Cyclic Purine Nucleotide Metabolic Process (GO:0052652)
Genes: AMPD2, EPHA2, PDE9A, PTH, PTHLH

## Positive Regulation of Gastrulation (GO:2000543)
Genes: FOXA2, LHX1, OSR1, OTX2, RACK1, SCX, TENM4

## Magnesium Ion Transmembrane Transport (GO:1903830)
Genes: MAGT1, MRS2, SLC41A1, SLC41A3, TMEM94, TRPM6, TUSC3

## Maintenance of Animal Organ Identity (GO:0048496)
Genes: ADGRV1, IQCB1, NPHP3, PKP2, USH2A

## Pyrimidine-containing Compound Catabolic Process (GO:0072529)
Genes: CRMP1, DPYD, DPYS, DPYSL2, DPYSL3, DPYSL4, DPYSL5, UPB1

## Maintenance of Epithelial Cell Apical/Basal Polarity (GO:0045199)
Genes: ANK1, CRB2, NHERF1, PDCD6IP, WDR1

## Maintenance of Lens Transparency (GO:0036438)
Genes: ALDH1A1, APBB2, CHMP4B, FOXC1, GCNT2, MIP, STK39, VPS13B

## Maintenance of Mitotic Sister Chromatid Cohesion (GO:0034088)
Genes: DSCC1, ESPL1, MAU2, NIPBL, PTTG1, RB1

## Male Genitalia Development (GO:0030539)
Genes: HSD17B3, LHCGR, SHH, TBX3, WT1

## Mammary Gland Epithelial Cell Differentiation (GO:0060644)
Genes: AKT1, AKT2, ERBB4, FOXB1, ID2, IRF6, LATS1, ZNF703

## Manchette Assembly (GO:1905198)
Genes: AXDND1, CCDC146, CCDC181, CFAP53, PFN4, SPAG17, STK33

## Manganese Ion Homeostasis (GO:0055071)
Genes: ATP2C1, SLC11A1, SLC11A2, SLC30A10, SLC39A14, SLC39A8

## Negative Regulation of Keratinocyte Proliferation (GO:0010839)
Genes: CASK, EPPK1, FGFR2, KLF9, MED1, PTPRK, SNAI2, VDR

## Disruption of Plasma Membrane Integrity in Another Organism (GO:0051673)
Genes: DEFA1, DEFA3, DEFA4, DEFA5, DEFA6

## Mechanoreceptor Differentiation (GO:0042490)
Genes: ADGRV1, MYO7A, PDZD7, USH2A, WHRN

## Medium-chain Fatty Acid Biosynthetic Process (GO:0051792)
Genes: ABHD1, ABHD2, ABHD3, ACOT7, OLAH, OXSM

## Medium-chain Fatty Acid Catabolic Process (GO:0051793)
Genes: ABHD1, ABHD2, ABHD3, ACADM, GLYATL2

## Positive Regulation of Corticotropin Secretion (GO:0051461)
Genes: CRH, CRHR1, CRHR2, ECRG4, GHRL, UCN

## Meiotic Sister Chromatid Cohesion, Centromeric (GO:0051754)
Genes: BUB1, BUB1B, MEIKIN, PPP2R1A, PPP2R1B

## Meiotic Spindle Assembly (GO:0090306)
Genes: DCAF13, DDB1, GOLGA2, PTEN, SKA1, SKA2, SKA3, TUBB8

## Melanin Metabolic Process (GO:0006582)
Genes: ASIP, CITED1, MC1R, OCA2, TRPC1, TYR, TYRP1

## Membrane Bending (GO:0097753)
Genes: ICA1, ICA1L, PICALM, SPG11, ZFYVE26

## Membrane Biogenesis (GO:0044091)
Genes: ANK3, CLIP3, PEX16, PEX19, SERINC1, SPTBN1, TLCD1, TLCD2

## Membrane Depolarization During AV Node Cell Action Potential (GO:0086045)
Genes: CACNA1C, CACNA1G, CACNB2, SCN5A, TRPM4

## Membrane Depolarization During SA Node Cell Action Potential (GO:0086046)
Genes: ANK2, CACNA1D, CACNA1G, HCN4, SCN5A

## Membrane Hyperpolarization (GO:0060081)
Genes: CFTR, KCNA5, KCNC2, KCTD7, SLC26A3

## Membrane Invagination (GO:0010324)
Genes: CHMP2A, CHMP4A, FCHO2, FNBP1L, HGS, SMURF1, SNX3

